Organism: Homo sapiens
Source: Enrichr library DisGeNET
Set type: genes associated with a disease
Resource: https://www.disgenet.org

Genes (22):
CABP4, CACNA1F, CACNA2D4, GDF3, GDF6, GNAT1, GNB3, GPR179, GRK1, GRM6, HESX1, LRIT3, MYP1, NYX, PAX6, PDE6B, RHO, SAG, SALL4, SLC24A1, SNAP29, TRPM1

Set: Hypoplasia of optic disc
